Organism: Homo sapiens
Source: Harmonizome dataset GO Biological Process Annotations 2025
Set type: biological process
Association: gene-biological process associations from curated gene annotations
Measurement: association by literature curation

Genes (19):
ACVRL1, CLDN5, DSG3, EPHA2, F11R, GDF2, IKBKB, MYO1E, NPHP1, NPHP4, PRKCA, PRKCH, RNASE1, ROCK1, ROCK2, SNAI1, SNAI2, TJP1, TNF

Set: regulation of bicellular tight junction assembly
Link: http://amigo.geneontology.org/amigo/term/GO:2000810
